PMC10728939__F3
Homo sapiens, Harmonizome dataset PFOCR Pathway Figure Associations 2024

Signaling pathways regulated by BAMBI (Pathway Figure Optical Character Recognition, )

Study: PMC10728939
Link: https://pfocr.wikipathways.org/figures/PMC10728939__F3.html
Set type: pathway
Association: protein-pathway associations extracted from figures in published literature
Measurement: association by literature curation

Genes (16):
- SMAD4 (SMAD family member 4)
- SMAD2 (SMAD family member 2)
- TGFBR1 (transforming growth factor beta receptor 1)
- APC (APC regulator of Wnt signaling pathway)
- LRP5 (LDL receptor related protein 5)
- MYD88 (MYD88 innate immune signal transduction adaptor)
- VCAM1 (vascular cell adhesion molecule 1)
- CD14 (CD14 molecule)
- SMAD7 (SMAD family member 7)
- LRP6 (LDL receptor related protein 6)
- TLR4 (toll like receptor 4)
- ICAM1 (intercellular adhesion molecule 1)
- TRAF6 (TNF receptor associated factor 6)
- SMAD3 (SMAD family member 3)
- BAMBI (BMP and activin membrane bound inhibitor)
- TCF4 (transcription factor 4)
